Relations of Homo sapiens TCF7 in MSigDB transcription factor motif sets, through Pathway Commons

TCF7 has its expression controlled by AR; CRX; ELK1; ESR1; ESRRA; ETS1; FOXF2; FOXO1; GABPA; GABPB1; GABPB2; GTF3A; HNF1A; HNF4A; ITGAL; JUN; LEF1; MYOD1; NHLH1; PBX1; PITX2; REPIN1; RORA; RUNX1; SP1.
TCF7 has its expression controlled by TCF3; TCF4; TFAP4.